Organism: Homo sapiens
Source: ChEA3 tissue library, circulatory
Content: genes co-expressed with the factor in samples of this tissue

Co-expressed genes (300):
XKR3, RP11-350E12.4, AP000322.53, CH507-396I9.3, OBP2B, RP11-639F1.1, UCN3, KB-1073A2.1, RBMY2GP, RBMY2OP, CTAG2, AC226119.4, PPP1R2P4, LA16C-4G1.4, RPL36P1, USP9YP22, PRG4, AC009491.2, DEFB108D, RP11-498M14.1, TEX36, MTCO3P41, IGKV1OR22-5, CST2P1, RP11-395E19.4,
KRT27, NF1P5, EYA2, RP11-1396O13.14, OR8X1P, SPATA31C2, ELOCP20, NDUFA5P4, KHDC1P1, VIT, TRH, CPA1, RP13-977E11.1, ARHGAP20, AC005730.2, AC006427.2, DNAH10, SCARA5, CHRDL1, UBL4B, FTH1P26, KRT223P, SIX2, AC090283.3, NIPA2P1,
VDAC1P12, BPIFB4, SERPING1, RP11-166N6.1, POU2AF3, EMILIN2, RP13-228J13.10, CPZ, LHX8, TNXB, GPR78, IGLJCOR18, CRLF1, SLC9B1P4, SPON1, TAFA5, SPINK6, RP11-334E6.4, CD248, BOC, C4B_2, NEFLP1, STS, BSNDP1, SNED1,
RP11-611O2.6, PRRT4, RP11-259P15.4, RP11-278J20.2, MED14P1, LRRN4CL, INSRR, HOXC8, EN1, GSC, COL21A1, PLAGL1, RP11-244K5.7, EHBP1, KAZALD1, CTD-3244O18.5, CREB3L3, COL15A1, DMGDH, SPATA31A5, KRT24, DEFB109B, RP5-862K6.4, CTB-25J19.1, CYP1B1,
PTHLH, VTA1P1, DCLK1, OR5S1P, SPATA31D3, PTCD2P2, VSTM4, FMOD, CNTFR, RTL9, FAM20A, SLC25A15P5, ADAMTS1, GCNT1P5, KRTAP3-1, SPZ1, PRPH2, RP11-311H10.7, FAIM2, SLIT3, FOXA2, HPD, MAPK10, SERPINB12, ADH1C,
RP11-13A1.2, TXNRD3, RP11-118B18.3, SLC4A4, ANKRD62P1, CNTNAP4, SUPT20HL2, HAS2, MDFIC, TIMP3, RPL6P5, PDE1A, MYOC, LTO1P1, RP11-411G2.1, MGST1, RP5-1052I5.2, KRT37, ECHDC1, SORCS2, PSMA6P3, COL4A3, SUPT20HL1, CTC-503J8.2, ISLR,
RPS16P8, RP11-403B2.3, EBF3, CFD, HHIPL2, ACSS3, AC005307.3, CYBRD1, LSP1, LBP, C6, RP11-109M19.4, DPY19L3, COL4A4, IGSF10, RBMY2TP, P2RY12, NFE2, RP11-712C19.1, CRABP2, GDF10, LIM2, OSMR, RP11-797H7.1, HIGD1AP4,
TRABD2B, ADGRD1, TEAD1, GASK1A, PPP1R1B, KREMEN1, CTD-2613O8.1, KCND3, RP3-435K13.1, SH2D4A, LCNL1, RP1-321E8.4, SNAI2, ABCC2, CORO2B, PTN, KRTAP4-12, SECTM1, PTPRQ, FGF10, S100B, RP11-712L6.8, NIPAL2, PPP3CB, OR7E21P,
ADH1A, ACSL1, IGF1, CMKLR2, RBP4, AOC3, FBLN2, SFRP1, LLNLR-271C9.1, CTD-2313N18.8, RPS16P5, RDH10, NTRK2, RP1-27C22.1, RHOU, CTD-2619J13.1, ECM2, GALNT12, ERI2, KCTD9, MTATP6P23, ADAMTSL4, FGL2, AC010091.1, RMDN1,
AP000563.2, MOXD1, PLIN4, FAM8A1, RP11-266K4.1, PROS1, LRFN5, RP11-597M17.3, ADAMTSL2, GPD1, SLC2A13, ELOVL6, SERTM2, PCBP3, PLAAT5, DNAJC27, SVEP1, PSG5, CIDEC, MTND2P15, KRTAP4-7, KAZN, RP11-113A11.3, SPRED1, SEH1L,
PLIN1, SOWAHC, PLPP3, EDNRA, C3orf22, KRT222, NANOGP3, TIMP4, MYH15, ADAMTS5, EPS8, ABCD2, PCK1, STRA8, CDO1, TBCAP2, RP3-415N12.1, FAM20B, LONRF2, ASTN1, TIAM1, RFX8, PTPRT, DGAT2, RBMS1,
SEPTIN14P21, EIF4EP4, SHROOM2P1, CA3, ISM1, CTD-2285G11.1, HSPB6, COL6A6, TIMP1, RP11-77P16.3, BMI1, ANGPTL2, LAMC1, CYGB, VGLL3, DLX3, ADAMTS3, GPAM, MTCO1P8, SLC16A7, PCOLCE, HIF1A, SGK2, MGAT3, TPD52L1

Transcription factor: DBX2 (developing brain homeobox 2)
